decreased actin filament depolymerization
Schizosaccharomyces pombe, PomBase single-locus phenotype annotations

A cellular process phenotype observed in the vegetative growth phase of the life cycle in which actin filament depolymerization, i.e. the removal of actin monomers from a filament, occurs to a lower extent than normal.

Identifier: FYPO:0006029
Synonyms: decreased actin filament depolymerisation; decreased actin filament depolymerization during vegetative growth; reduced actin filament depolymerization
Parent terms: is a abnormal actin filament organization during vegetative growth

Genes whose perturbation gives this phenotype (3):
- adf1 (cofilin): adf1-KMC (amino_acid_mutation, Not assayed or wild type, microscopy) PMID:16467379; adf1-1 (amino_acid_mutation, Not assayed or wild type, microscopy) PMID:16467379
- cdc8 (tropomyosin): cdc8+ (wild_type, Overexpression, microscopy) PMID:16467379
- fim1 (fimbrin): fim1+ (wild_type, Overexpression, microscopy) PMID:11694585; fim1delta (deletion, microscopy) PMID:20705466
